Gene list: sluggish WBPhenotype:0000646
Species: Caenorhabditis elegans
Database: WormEnrichr library RNAi Phenotypes WormBase 2018
Set type: genes associated with a phenotype

Genes (129):
tsr-2, pry-1, myo-3, mrp-5, mlc-1, tmem-39, pid-3, rps-12, mtm-3, mec-12, tba-1, rpb-12, pmt-1, set-16, unc-45, gob-1, cst-2, npr-3, nrf-6, W09G12.8, mdt-28, tpst-1, kin-2, hda-2, dpy-30,
mlc-2, puf-9, clpp-1, ard-1, ttc-17, unc-70, epn-1, clk-2, alh-6, rnr-1, npr-25, nhr-40, capg-1, nhr-49, unc-73, myrf-1, kbp-1, math-21, clec-119, sams-3, snfc-5, ccar-1, pek-1, sams-5, unc-54,
C36H8.1, usp-5, rfth-1, T07E3.2, fkh-2, lron-9, tba-2, rsp-7, cst-1, vgln-1, tba-4, wts-1, unc-80, mop-25.2, emc-2, mdt-22, mup-2, unc-86, ssp-36, lev-11, F10E7.9, his-72, ire-1, math-50, C13B9.2,
cfim-2, fbxb-41, lin-66, egl-18, frh-1, unc-44, bus-5, T14B4.19, ect-2, suox-1, rpl-35A, dpy-10, aha-1, rab-3, C36E6.2, ppfr-4, coq-1, clsp-1, pdi-2, gakh-1, ntl-4, dab-1, car-1, syd-9, trpp-8,
F47B7.2, Y49E10.21, cyp-13A8, jph-1, npp-2, rack-1, marc-2, sams-1, orc-2, ssp-32, clr-1, pcdr-1, mdt-10, tnt-2, sams-4, epg-5, vhp-1, unc-78, ldb-1, asd-2, ver-4, sec-8, cel-1, eat-3, F56F11.4,
srt-4, C47E12.2, apl-1, C23H3.5
